Organism: Homo sapiens
Source: miEAA, miRBase Cluster precursor

microRNAs (2):
hsa-mir-3199-1, hsa-mir-3199-2

microRNA set: chr22 27920525 27920611
